Organism: Homo sapiens
Source: Harmonizome dataset GO Molecular Function Annotations 2025
Set type: molecular function
Association: gene-molecular function associations from curated gene annotations
Measurement: association by literature curation

Genes (37):
CHST3, HS6ST1, HS3ST3A1, WSCD1, CHST11, HS3ST1, SULT1C3, UST, GAL3ST4, SULT1B1, CHST13, SULT2A1, CHST14, SULT1A1, SULT1A4, CHST6, SULT2B1, CHST15, CHST1, GAL3ST3, SULT1A3, CHST7, CHST12, CHST4, SULT4A1,
SULT1C4, CHST5, CHST2, CHST10, SULT1A2, HS3ST2, CHST8, SULT6B1, GAL3ST1, CHST9, SULT1E1, WSCD2

Set: sulfotransferase activity
Catalysis of the transfer of a sulfate group from 3'-phosphoadenosine 5'-phosphosulfate to the hydroxyl group of an acceptor, producing the sulfated derivative and 3'-phosphoadenosine 5'-phosphate. (Gene Ontology, GO_0008146)
Link: http://amigo.geneontology.org/amigo/term/GO:0008146
